GO term: anoikis
Species: Macaca mulatta
Database: Gene Ontology annotations
Description: Apoptosis triggered by inadequate or inappropriate adherence to substrate e.g. after disruption of the interactions between normal epithelial cells and the extracellular matrix.
Identifier: GO:0043276
Synonyms: detachment induced cell death; suspension induced apoptosis
Parent terms: is a apoptotic process
Aspect: biological process
Evidence codes: IEA electronic annotation

Genes annotated directly: involved in, IEA (5):
TSC2 STK11 SIK1 DAPK2 MAP3K7
